Kinase: CAMK2G (calcium/calmodulin dependent protein kinase II gamma)
Organism: Homo sapiens
Source: KEA3, HIPPIE library
Content: binding partners from HIPPIE

Interacting proteins (70):
- HSP90AB1 (heat shock protein 90 alpha family class B member 1)
- DACT2 (dishevelled binding antagonist of beta catenin 2)
- SPR (sepiapterin reductase)
- NDUFA8 (NADH:ubiquinone oxidoreductase subunit A8)
- GRIA4 (glutamate ionotropic receptor AMPA type subunit 4)
- ARHGAP25 (Rho GTPase activating protein 25)
- MYLK (myosin light chain kinase)
- HSP90AA1 (heat shock protein 90 alpha family class A member 1)
- ECHS1 (enoyl-CoA hydratase, short chain 1)
- LRRK2 (leucine rich repeat kinase 2)
- CABP2 (calcium binding protein 2)
- NEDD8 (NEDD8 ubiquitin like modifier)
- BCL10 (BCL10 immune signaling adaptor)
- ZNF488 (zinc finger protein 488)
- MCM7 (minichromosome maintenance complex component 7)
- ATF1 (activating transcription factor 1)
- STMN1 (stathmin 1)
- THOC2 (THO complex subunit 2)
- ADCY3 (adenylate cyclase 3)
- DBN1 (drebrin 1)
- PEA15 (proliferation and apoptosis adaptor protein 15)
- IGBP1 (immunoglobulin binding protein 1)
- STAT1 (signal transducer and activator of transcription 1)
- MALT1 (MALT1 paracaspase)
- PICALM (phosphatidylinositol binding clathrin assembly protein)
- PPM1F (protein phosphatase, Mg2+/Mn2+ dependent 1F)
- PLCB3 (phospholipase C beta 3)
- SYN1 (synapsin I)
- GRIA1 (glutamate ionotropic receptor AMPA type subunit 1)
- DDX11 (DEAD/H-box helicase 11)
- TIAM1 (TIAM Rac1 associated GEF 1)
- FLNA (filamin A)
- IQGAP1 (IQ motif containing GTPase activating protein 1)
- SMAD4 (SMAD family member 4)
- GRIN1 (glutamate ionotropic receptor NMDA type subunit 1)
- TIRAP (TIR domain containing adaptor protein)
- NR1H2 (nuclear receptor subfamily 1 group H member 2)
- PTEN (phosphatase and tensin homolog)
- PDLIM5 (PDZ and LIM domain 5)
- LRRC7 (leucine rich repeat containing 7)
- USP19 (ubiquitin specific peptidase 19)
- TUBG1 (tubulin gamma 1)
- NUDCD1 (NudC domain containing 1)
- IFIH1 (interferon induced with helicase C domain 1)
- TH (tyrosine hydroxylase)
- CAPZA2 (capping actin protein of muscle Z-line subunit alpha 2)
- RRAD (RRAD, Ras related glycolysis inhibitor and calcium channel regulator)
- RNF4 (ring finger protein 4)
- ANLN (anillin, actin binding protein)
- SMAD3 (SMAD family member 3)
- EGFR (epidermal growth factor receptor)
- SUMO1 (small ubiquitin like modifier 1)
- CUL3 (cullin 3)
- KIF17 (kinesin family member 17)
- RBM42 (RNA binding motif protein 42)
- ACTN4 (actinin alpha 4)
- CAMK2D (calcium/calmodulin dependent protein kinase II delta)
- SYNPO (synaptopodin)
- CREM (cAMP responsive element modulator)
- RYR1 (ryanodine receptor 1)
- SBDS (SBDS ribosome maturation factor)
- CAMK2G (calcium/calmodulin dependent protein kinase II gamma)
- ACTN2 (actinin alpha 2)
- CAMK2A (calcium/calmodulin dependent protein kinase II alpha)
- CHAT (choline O-acetyltransferase)
- BECN1 (beclin 1)
- GRIN2B (glutamate ionotropic receptor NMDA type subunit 2B)
- RCHY1 (ring finger and CHY zinc finger domain containing 1)
- SMAD2 (SMAD family member 2)
- SIVA1 (SIVA1 apoptosis inducing factor)
